Organism: Danio rerio
Source: ZFIN single-gene phenotypes, by affected structure or process
Aspect: zebrafish anatomy

Genes whose perturbation gives this phenotype (2):
- ctsk (cathepsin K): (increased amount) ctsk<ggc1/ggc1> ZDB-PUB-201020-13; (spatial pattern) ctsk<ggc1/ggc1> ZDB-PUB-201020-13; (spatial pattern) ctsk<ggc2/ggc2> ZDB-PUB-201020-13; 1 more
- gnptab (N-acetylglucosamine-1-phosphate transferase subunits alpha and beta): (spatial pattern) s849Tg/s849Tg + MO2-gnptab ZDB-PUB-201020-13; (spatial pattern) s849Tg/s849Tg + MO1-gnptab ZDB-PUB-201020-13

Phenotype: heart valve endothelial cell
Endothelial cells that surround the heart valve extracellular matrix.
Identifier: ZFA:0009404
Synonyms: heart valve endocardial cell
Parent terms: is a heart valve cell
